# DPH3

Organism: Homo sapiens
Source: miEAA, NPInter mature

microRNAs (25):
- hsa-miR-138-2-3p
- hsa-miR-146a-3p
- hsa-miR-146b-5p
- hsa-miR-18a-3p
- hsa-miR-18b-5p
- hsa-miR-190a-5p
- hsa-miR-190b-5p
- hsa-miR-192-3p
- hsa-miR-215-5p
- hsa-miR-299-3p
- hsa-miR-302d-3p
- hsa-miR-320b
- hsa-miR-320c
- hsa-miR-320d
- hsa-miR-330-3p
- hsa-miR-335-3p
- hsa-miR-373-3p
- hsa-miR-424-5p
- hsa-miR-4429
- hsa-miR-4735-5p
- hsa-miR-494-3p
- hsa-miR-495-3p
- hsa-miR-520f-3p
- hsa-miR-5688
- hsa-miR-7153-5p
